# GOBP_MAST_CELL_CYTOKINE_PRODUCTION

Organism: Mus musculus
Source: MSigDB 2026.2.Mm, GO biological process

mast cell cytokine production

Members (5):
- Bcl6 (B cell leukemia/lymphoma 6)
- Fcer1g (Fc receptor, IgE, high affinity I, gamma polypeptide)
- Hmox1 (heme oxygenase 1)
- Kit (Kit proto-oncogene receptor tyrosine kinase)
- Nr4a3 (nuclear receptor subfamily 4, group A, member 3)

Exact source: GO:0032762
